intestinal muscle
Caenorhabditis elegans, Alliance of Genome Resources curated wild-type expression

intestinal muscle cell, attach to intestine and body wall anterior to anus

Identifier: WBbt:0005796
Parent terms: is a body muscle cell; is a enteric muscle; part of alimentary system
Child terms with annotated genes: mu_int_R (117); mu_int_L (118)

Genes expressed here (99):
- aakg-3 (CBS domain-containing protein): (Nematoda Life Stage, in situ reporter) PMID:17848203
- aex-2 (G-protein coupled receptor aex-2): (Nematoda Life Stage, in situ reporter) PMID:18852466
- aldo-1 (Fructose-bisphosphate aldolase 1): (Nematoda Life Stage, in situ reporter) PMID:21611156
- arg-1 (Delta-like protein): (Nematoda Life Stage, in situ reporter) PMID:17369030; (Nematoda Life Stage, in situ reporter) PMID:19564624
- ari-1.1 (E3 ubiquitin-protein ligase ari-1.1): (Nematoda Life Stage, in situ reporter) PMID:16457801
- bkip-1 (BK channel Interacting Protein): (Nematoda Life Stage, in situ reporter) PMID:21148004
- cbpl-1 (Cortactin-binding protein-2 N-terminal domain-containing protein): (Nematoda Life Stage, in situ reporter) PMID:21611156
- cca-1 (Voltage-dependent T-type calcium channel subunit alpha): (Nematoda Life Stage, in situ reporter) PMID:15914662
- cdh-4 (Cadherin-4): (Nematoda Life Stage, in situ reporter) PMID:16480708; (Nematoda Life Stage, in situ reporter) PMID:18328472
- ceh-24 (Homeobox protein ceh-24): (Nematoda Life Stage, in situ reporter) PMID:9425137
- clh-3 (Chloride channel protein;Chloride channel protein clh-3): (Nematoda Life Stage, in situ reporter) PMID:11078724
- cln-3.1 (Battenin): (Nematoda Life Stage, in situ reporter) PMID:16435200
- cpn-3 (Calponin-homology (CH) domain-containing protein): (Nematoda Life Stage, in situ reporter) PMID:21611156; (Nematoda Life Stage, in situ reporter) PMID:17848203
- ctn-1 (Alpha-catulin): (Nematoda Life Stage, in situ reporter) PMID:20700105; (Nematoda Life Stage, in situ reporter) PMID:20865173
- ddr-1 (Discoidin domain-containing receptor A): (Nematoda Life Stage, in situ reporter) PMID:23147028
- dig-1 (Mesocentin): (Nematoda Life Stage, in situ reporter) PMID:16887823
- dsc-1 (Homeobox protein dsc-1): (Nematoda Life Stage, in situ reporter) PMID:16236771
- dyb-1 (Dystrobrevin-1): (Nematoda Life Stage, in situ reporter) PMID:22131396
- egl-20 (Protein Wnt): (L1 larva Ce, in situ reporter) PMID:30106379
- endu-2 (EndoU domain-containing protein): (Nematoda Life Stage, in situ reporter) PMID:30104389
- etr-1 (RRM domain-containing protein): (Nematoda Life Stage, in situ reporter) PMID:21611156; (Nematoda Life Stage, in situ reporter) PMID:10556089
- exp-1 (Gamma-aminobutyric acid receptor exp-1): (Nematoda Life Stage, in situ reporter) PMID:14555952
- F08D12.7 (T20D4.11-like domain-containing protein): (Nematoda Life Stage, in situ reporter) PMID:16480708
- F41E7.6 (Choline/carnitine acyltransferase domain-containing protein): (Nematoda Life Stage, in situ reporter) PMID:11928496
- F55C7.2 (uncharacterized protein): (Nematoda Life Stage, in situ reporter) PMID:15574824
- frpr-18 (FMRFamide peptide receptor frpr-18): (Nematoda Life Stage, in situ reporter) PMID:27585848
- glb-20 (GLOBIN domain-containing protein): (Nematoda Life Stage, in situ reporter) PMID:18844991
- glb-26 (Globin-like protein 26): (Nematoda Life Stage, in situ reporter) PMID:23251335; (Nematoda Life Stage, in situ reporter) PMID:18844991
- gly-18 (GLYcosylation related): (Nematoda Life Stage, in situ reporter) PMID:11744632
- goa-1 (Guanine nucleotide-binding protein G(o) subunit alpha): (Nematoda Life Stage, in situ reporter) PMID:7886455
- gplb-1 (Glycoprotein hormone subunit beta domain-containing protein): (Nematoda Life Stage, in situ reporter) PMID:37409228
- hlh-2 (Helix-loop-helix protein hlh-2): (Nematoda Life Stage, immunohistochemistry) PMID:9187144
- hlh-8 (Twist-related protein): (Nematoda Life Stage, in situ reporter) PMID:9716413; (Nematoda Life Stage, immunohistochemistry) PMID:9716413
- hsp-16.1 (Heat shock protein Hsp-16.1/Hsp-16.11): (Nematoda Life Stage, in situ reporter) PMID:1550963
- hsp-16.2 (Heat shock protein hsp-16.2;SHSP domain-containing protein): (Nematoda Life Stage, in situ reporter) PMID:1550963
- hsp-16.41 (Heat shock protein Hsp-16.41): (Nematoda Life Stage, in situ reporter) PMID:1550963
- hsp-16.48 (Heat shock protein Hsp-16.48/Hsp-16.49): (Nematoda Life Stage, in situ reporter) PMID:1550963
- hsp-3 (Heat shock 70 kDa protein C): (Nematoda Life Stage, in situ reporter) PMID:18458060
- hsp-4 (Endoplasmic reticulum chaperone BiP homolog;Heat shock 70 kDa protein D): (Nematoda Life Stage, in situ reporter) PMID:18458060
- ikke-1 (Inhibitor of nuclear factor kappa-B kinase epsilon subunit homolog 1): (Nematoda Life Stage, in situ reporter) PMID:7581455
- ins-23 (putative insulin-like peptide alpha-type 3): (Nematoda Life Stage, in situ reporter) PMID:23539137
- ins-27 (INSulin related): (Nematoda Life Stage, in situ reporter) PMID:23539137
- islo-1 (Interactor with SLO-1): (Nematoda Life Stage, in situ reporter) PMID:20019812
- jph-1 (Junctophilin-1): (Nematoda Life Stage, in situ reporter) PMID:11928496; (Nematoda Life Stage, in situ reporter) PMID:33871019
- kcnl-1 (Calmodulin-binding domain-containing protein): (Nematoda Life Stage, expression assay) PMID:33536214
- lgc-34 (Neurotransmitter-gated ion-channel ligand-binding domain-containing protein): (Nematoda Life Stage, in situ reporter) PMID:21611156
- mec-1 (BPTI/Kunitz inhibitor domain-containing protein;CRE-MEC-1 protein;Papilin): (Nematoda Life Stage, in situ reporter) PMID:15572111
- mec-6 (Mechanosensory abnormality protein 6): (Nematoda Life Stage, in situ reporter) PMID:12478294
- mig-14 (Protein wntless homolog): (Nematoda Life Stage, in situ reporter) PMID:18160347
- mig-6 (Papilin): (Nematoda Life Stage, in situ reporter) PMID:20805556
- mir-67 (pre-microRNA mir-67): (all stages Ce, in situ reporter) PMID:20226079
- mps-2 (MiRP K channel accessory Subunit): (Nematoda Life Stage, in situ reporter) PMID:15799965; (adult Ce, in situ reporter) PMID:33259792
- mps-4 (MinK-related peptide, potassium channel accessory subunit protein 4): (Nematoda Life Stage, in situ reporter) PMID:15799965
- mrp-5 (Multidrug resistance-associated protein 5): (Nematoda Life Stage, in situ reporter) PMID:11997343
- myo-3 (Myosin-3): (Nematoda Life Stage, immunohistochemistry) PMID:3320053
- nas-32 (Zinc metalloproteinase nas-32): (Nematoda Life Stage, in situ reporter) PMID:20109220
- ncx-2 (Calx-beta domain-containing protein;Sodium/calcium exchanger membrane region domain-containing protein): (Nematoda Life Stage, in situ reporter) PMID:23893482
- nhr-18 (Nuclear hormone receptor family member nhr-18): (Nematoda Life Stage, in situ reporter) PMID:17244357
- nstp-4 (UDP-N-acetylglucosamine/UDP-N-acetylgalactosaminetransporter nstp-4): (Nematoda Life Stage, in situ reporter) PMID:17652078
- pat-3 (Integrin beta pat-3): (Nematoda Life Stage, immunohistochemistry) PMID:7744961
- pcm-1 (Protein-L-isoaspartate O-methyltransferase): (Nematoda Life Stage, in situ reporter) PMID:18977240
- pdi-6 (Protein disulfide-isomerase A6 homolog): (Nematoda Life Stage, in situ reporter) PMID:18458060
- phaf-1 (PHAF1 protein T01G9.2): (adult Ce, in situ reporter) PMID:38869949
- pho-14 (Histidine acid phosphatase): (Nematoda Life Stage, in situ reporter) PMID:17848203
- plr-1 (putative E3 ubiquitin-protein ligase plr-1): (Nematoda Life Stage, in situ reporter) PMID:25448694
- ptl-1 (Microtubule-associated protein): (Nematoda Life Stage, in situ reporter) PMID:18807071
- R12E2.7 (uncharacterized protein): (Nematoda Life Stage, in situ reporter) PMID:11997343
- rep-1 (Rab proteins geranylgeranyltransferase component A 1): (Nematoda Life Stage, in situ reporter) PMID:19090809
- set-18 (Histone-lysine N-methyltransferase set-18): (Nematoda Life Stage, in situ reporter) PMID:17848203; (Nematoda Life Stage, in situ reporter) PMID:21611156
- sgcb-1 (Beta-sarcoglycan): (Nematoda Life Stage, in situ reporter) PMID:16480708; (Nematoda Life Stage, in situ reporter) PMID:17848203
- slo-1 (BK channel;Calcium-activated potassium channel slo-1): (Nematoda Life Stage, in situ reporter) PMID:20700105
- smp-1 (Sema domain-containing protein;Semaphorin-1A): (Nematoda Life Stage, in situ reporter) PMID:11959817
- snf-6 (Sodium-dependent acetylcholine transporter): (Nematoda Life Stage, in situ reporter) PMID:15318222
- sorb-1 (SH3 domain-containing protein;Sorbin and SH3 domain-containing protein 1 homolog): (Nematoda Life Stage, in situ reporter) PMID:28978740
- srd-32 (Serpentine receptor class delta-32): (Nematoda Life Stage, in situ reporter) PMID:29293491
- stn-2 (PDZ domain-containing protein): (Nematoda Life Stage, in situ reporter) PMID:18791240
- sup-10 (Putative potassium channel regulatory protein sup-10): (Nematoda Life Stage, in situ reporter) PMID:14534247
- T10B11.6 (Transmembrane protein 53): (Nematoda Life Stage, in situ reporter) PMID:21611156
- T12D8.9 (Protein PFC0760c-like): (Nematoda Life Stage, in situ reporter) PMID:17848203
- tag-30 (BTB domain-containing protein): (Nematoda Life Stage, immunohistochemistry) PMID:9442110
- tax-6 (Serine/threonine-protein phosphatase 2B catalytic subunit): (Nematoda Life Stage, in situ reporter) PMID:16084527
- tns-1 (Tensin homolog): (Nematoda Life Stage, in situ reporter) PMID:21611156
- tor-1 (Torsin): (Nematoda Life Stage, in situ reporter) PMID:24098140
- tps-1 (Alpha,alpha-trehalose-phosphate synthase): (Nematoda Life Stage, in situ reporter) PMID:33673074
- trp-1 (Transient receptor ion channel domain-containing protein;Transient-receptor-potential-like protein): (Nematoda Life Stage, in situ reporter) PMID:9334401
- unc-1 (Band 7 domain-containing protein;Protein unc-1): (Nematoda Life Stage, in situ reporter) PMID:17658257
- unc-15 (Paramyosin): (Nematoda Life Stage, immunohistochemistry) PMID:3320053
- unc-45 (UNC-45/Cro1/She4 central domain-containing protein): (Nematoda Life Stage, in situ reporter) PMID:10648570
- unc-50 (Protein unc-50): (Nematoda Life Stage, in situ reporter) PMID:17853888
- unc-53 (Adapter protein unc-53;Calponin-homology (CH) domain-containing protein): (Nematoda Life Stage, in situ reporter) PMID:12091307
- unc-64 (Syntaxin-1A homolog): (Nematoda Life Stage, in situ reporter) PMID:9614171
- unc-73 (CRAL-TRIO domain-containing protein;DH domain-containing protein;Rho guanine nucleotide exchange factor 26;Triple functional domain protein): (Nematoda Life Stage, in situ reporter) PMID:16140983
- unc-87 (Protein unc-87): (Nematoda Life Stage, immunohistochemistry) PMID:7929573
- unc-89 (Muscle M-line assembly protein unc-89): (Nematoda Life Stage, in situ reporter) PMID:15313609
- unc-9 (Innexin;Innexin unc-9): (Nematoda Life Stage, in situ reporter) PMID:17658257
- unc-93 (Putative potassium channel regulatory protein unc-93): (Nematoda Life Stage, in situ reporter) PMID:14534247
- ver-1 (Protein ver-1): (Nematoda Life Stage, in situ reporter) PMID:12161275
- zag-1 (Zinc finger E-box-binding homeobox protein zag-1): (Nematoda Life Stage, in situ reporter) PMID:12835395
- zig-6 (Zwei Ig domain protein zig-6): (Nematoda Life Stage, in situ reporter) PMID:17848203

Further genes annotated to more specific terms (109):
adss-1, arf-1, atg-16.1, atgl-1, atp-2, btbd-10, C29H12.2, C32F10.8, cct-2, cnt-2, copb-1, cwc-15, D2045.9, ddx-17, dhhc-4, E02D9.1, eif-2gamma, eif-3.H, eif-3.L, elo-1, erd-2.1, erp-44.1, F33H2.3, F38A1.8, F43B10.1,
F52D10.2, fath-1, frm-4, fubl-1, gpa-7, gsnl-1, hrg-13, hsp-70, idha-1, ife-4, isp-1, kap-1, larp-1, let-92, lmbr-1, M106.3, mbf-1, mig-38, mls-1, mtch-1, nhl-1, nid-1, nra-4, ost-1, paa-1,
pal-1, peli-1, pgph-2, pha-4, ppk-2, pqbp-1.1, ptb-1, rab-1, rab-6.2, rbm-26, repo-1, rpl-12, rpl-34, rpn-8, rps-21, rps-29, rpsa-1, rpt-3, rpt-5, rpy-1, rskn-2, rsp-8, sahd-1, sams-3, sft-4,
sftb-2, sir-2.2, snr-1, snr-5, sra-2, srpa-68, stau-1, stn-1, sucg-1, swan-2, T22D1.3, T28C6.7, T28D6.4, tmed-10, tnt-2, tre-2, tsn-1, ttyh-1, twf-2, unc-120, unc-36, unc-6, unc-70, vdac-1, vps-36,
W02B3.4, W08F4.3, wdr-23, wdr-48, xbx-6, Y41D4A.4, Y48C3A.1, Y53C12B.1, Y71F9AL.9
